GLIS1 (GLIS family zinc finger 1)
Homo sapiens, ChEA3 tissue library, adipose

Content: genes co-expressed with the factor in samples of this tissue

Co-expressed genes (300):
EVI5L, PACSIN3, PPP1R3F, PCSK4, PROSER2, SLC22A17, TMEM161A, AP2A1, PIK3R2, G6PD, PUSL1, DRP2, HYAL3, TM9SF4, ANKRD13B, NCDN, LRWD1, HAGHL, QPCTL, RHBDL1, LLGL1, ATP5MF-PTCD1, SLC38A12, MAGED4, WLS,
AP1S1, HSPBP1, SIGMAR1, SCYL1, PPP6R1, TTLL11, GTF2F1, ENTREP3, MAPKAPK2, SREBF2, CCDC102A, LRRC45, FARSA, MAGED4B, ZNF446, ST6GALNAC4, PPIF, DYRK1B, ROGDI, CACNB3, TRAF7, KEAP1, KLHL17, MARK4, WDR83,
FAM171A2, GPC1, ZNF282, GALNT2, AC018755.16, CDKN2A, CTB-50L17.10, ESS2, FANCE, MRPL17, PEX11G, TARBP2, WASF1, PITPNM1, HSF2BP, TMED1, TXNRD2, TMEM198, CCDC167, ZNF576, DDX54, MLST8, TEX264, PRMT1, GPSM1,
SEPTIN9, UBTD1, ERG28, SMARCA4, CHPF, LRRC56, ZNRD2, SHROOM2, ADAMTS13, SCAMP3, SZRD1, SGTA, SCAP, CASTOR1, BMP1, PPAN, MAN1B1, SLC4A2, C19orf47, LENG1, DEAF1, EXTL3, CABYR, NAT14, ARMC12,
ABCB8, PGLS, ZNF764, SUGCT, MAGED1, KATNB1, TG, PCDHGB1, C16orf95, SMPD1, SQLE, SH3GL1, MAPK12, ASL, PRCC, MID1IP1, DHCR24, SLC26A6, ST3GAL4, SWSAP1, RTL8B, DLX1, TSEN34, FADS2, ATAD3A,
TLCD1, ZNF346, XXYLT1, EMC10, SLC2A12, NIPSNAP1, LIPT2, RASL10B, IGF2BP1, FBXW9, NPW, KCTD5, SPHK2, RHBDD3, GJD3, FKRP, ELL3, LONP1, CFAP119, PRKCSH, ADGRB2, ATP13A1, ZNF74, FZR1, THOP1,
NID2, DHCR7, CPS1, GMPPA, IPPK, ARHGAP23, PLXNB2, NT5DC2, RP11-359E7.3, TMEM53, WDR25, TMEM38A, NTHL1, SLC20A2, NOC4L, COL27A1, APOE, MON1A, UBE2M, PANK4, ASIC1, RGS9BP, APEX2, RAVER1, UQCRC1,
IDH2, GALK1, BAIAP2, TAB1, PPP2R1A, BCAT2, NSMF, CHPF2, LCNL1, CLPTM1, FZD2, RTN2, DLX2, AMH, GDF5, TOR2A, CDK5, APC2, CHST2, MGAT4B, GEMIN8P4, NXPH4, PSME3, AP000344.4, ZNF837,
TRAF4, SLC25A22, TIMM13, SHISA4, EIF4G1, TBL3, IGF2BP3, CENPBD2P, BCL2L12, CCDC78, P3H1, ZNF497, FAM53A, DAPK3, NCLN, ATP6V0C, SPINDOC, ATP6V0D1, ARMC6, HROB, CTD-2583A14.10, MAB21L2, NT5M, EPN1, DHRS13,
FGFRL1, CHID1, MTSS2, ZSWIM2, DPP3, PRPF4, KIAA1755, B3GALT6, PPIB, CUL7, SLC35B2, NRSN2, NECTIN2, EFNA4, HEXIM2, DNAJA3, SEPTIN5, PIGO, KRT77, EXOSC5, TBC1D10A, KIF3C, CIAO3, TM9SF1, ARHGEF16,
ZNHIT2, NKIRAS2, TP53INP2, RABEP2, MSX2, FDPS, ERBB2, VCP, SOX12, JOSD2, APLP1, CCDC190, CDK20, B9D1, CSNK1G2, TOB2P1, IGF2BP2, TSPAN17, B3GNT9, KRABD3, PLCH1, CCND3, RNF40, ACP2, ZFPM1,
SIX2, THOC6, PARS2, PCSK9, ZNF771, UBFD1, SLC1A5, TTYH3, PCDHB2, DCP1B, SERINC2, GCAT, RAMP1, GORASP2, ZNF622, POLR3D, ARHGAP39, PTOV1, CAVIN3, S100A6, SH3PXD2A, GDF11, PRMT6, PSKH1, TMEM223
